Phenotype: decreased protein localization to chromatin at highly transcribed RNA polymerase II genes during vegetative growth
Species: Schizosaccharomyces pombe
Database: PomBase single-locus phenotype annotations
Description: A cell phenotype observed in the vegetative growth phase of the life cycle in which the localization of a protein to chromatin regions where RNA polymerase II actively transcribes genes is decreased.
Identifier: FYPO:0005948
Synonyms: decreased protein localisation to chromatin at highly transcribed RNA polymerase II genes during vegetative growth; decreased protein localization to chromatin at polymerase II highly transcribed genes during vegetative growth; reduced protein localization to chromatin at highly transcribed RNA polymerase II genes during vegetative growth
Parent terms: is a decreased protein localization to chromatin at RNA polymerase II-transcribed genes during vegetative growth

Genes whose perturbation gives this phenotype (5):
- fft3 (protein Fft3): fft3delta (deletion, Co-immunoprecipitation experiment) PMID:28218250
- ies6 (Ino80 complex subunit Les6): ies6delta (deletion, Co-immunoprecipitation experiment) PMID:28218250
- snf21 (RSC-type complex ATPase Snf21): snf21-36 (amino_acid_mutation, Not assayed or wild type, Co-immunoprecipitation experiment) PMID:28218250
- snf22 (SWI/SNF ATP-dependent chromatin remodeler Snf22): snf22delta (deletion, Co-immunoprecipitation experiment) PMID:28218250
- spt16 (histone H2A-H2B chaperone, FACT complex subunit Spt16): spt16-1 (unknown, Not assayed or wild type, Co-immunoprecipitation experiment) PMID:28218250; spt16-18 (unknown, Not assayed or wild type, Co-immunoprecipitation experiment) PMID:28218250
